GO term: D-type glycerophospholipase activity
Species: Caenorhabditis elegans
Database: Gene Ontology annotations
Description: A glycerophospholipase activity that cleaves the second phosphodiester bond between the phosphate and phospholipid, releasing a phosphatidic acid.
Identifier: GO:0004630
Synonyms: D-type phospholipase activity; phospholipase D activity
Parent terms: is a glycerophospholipase activity; is a phosphoric diester hydrolase activity
Child terms with annotated genes: N-acylphosphatidylethanolamine-specific phospholipase D activity (2)
Aspect: molecular function
Evidence codes: IBA biological aspect of ancestor; IEA electronic annotation

Genes annotated directly (2):
- F09G2.8 (putative phospholipase D F09G2.8): enables, IEA
- pld-1 (Phospholipase): enables, IEA; IBA

Further genes annotated to more specific terms (2):
nape-1, nape-2
